negative regulation of macromolecule metabolic process
Homo sapiens, Harmonizome dataset GO Biological Process Annotations 2025

Any process that decreases the frequency, rate or extent of the chemical reactions and pathways involving macromolecules, any molecule of high relative molecular mass, the structure of which essentially comprises the multiple repetition of units derived, actually or conceptually, from molecules of low relative molecular mass. (Gene Ontology, GO_0010605)

Link: http://amigo.geneontology.org/amigo/term/GO:0010605
Set type: biological process
Association: gene-biological process associations from curated gene annotations
Measurement: association by literature curation

Genes (11):
- TRAT1 (T cell receptor associated transmembrane adaptor 1)
- PCSK9 (proprotein convertase subtilisin/kexin type 9)
- EDNRB (endothelin receptor type B)
- APOE (apolipoprotein E)
- OPTN (optineurin)
- SUB1 (SUB1 regulator of transcription)
- AP1AR (adaptor related protein complex 1 associated regulatory protein)
- LDLR (low density lipoprotein receptor)
- EDN1 (endothelin 1)
- LILRB2 (leukocyte immunoglobulin like receptor B2)
- MTMR2 (myotubularin related protein 2)
